Organism: Homo sapiens
Source: miEAA, NPInter precursor

microRNAs (1):
- hsa-mir-30c-1

microRNA set: CADPS2
